Gene list: KU812
Species: Homo sapiens
Database: Enrichr library ARCHS4 Cell-lines
Set type: genes most highly and specifically expressed in a cell line or tissue across uniformly processed public RNA-seq samples
Resource: http://amp.pharm.mssm.edu/archs4

Genes (2395):
A3GALT2, A4GALT, AADACL3, AAMDC, AARSD1, ABCB10P1, ABCD1P2, ABHD14A, ABHD14B, ABHD16A, ABITRAMP1, ABO, ABTB1, ACAP1, ACCS, ACCSL, ACE2, ACKR1, ACNATP, ACOT1, ACOT4, ACP5, ACRBP, ACSBG1, ACSL5,
ACSM1, ACSS1, ACTG1P13, ACTN4P2, ACTRT1, ADAMTS10, ADAMTS14, ADAMTS3, ADAMTS7P1, ADAT2, ADCK5, ADCYAP1, ADD2, ADGRB1, ADGRE3, ADGRE4P, ADGRF2P, ADGRG5, ADH1C, ADH7, ADHFE1, ADM5, ADORA2A, ADORA3, ADPRH,
ADRA2A, AEBP1, AFF2, AGER, AGGF1P1, AGPAT4, AGPAT5, AGTRAP, AHSP, AIF1, AIG1, AIM2, AIP, AIRE, AK4P2, AK4P5, AK8, AKR1C8, ALAS2, ALDH16A1, ALDH1A1, ALDH3B1, ALDOC, ALKBH7, ALOX12B,
ALOX15B, ALOX5AP, ALYREF, AMHR2, AMPD3, AMY2B, ANAPC11, ANGPT1, ANGPT2, ANGPTL4, ANGPTL6, ANHX, ANK1, ANKDD1A, ANKDD1B, ANKLE1, ANKRD35, ANKRD36BP2, ANKRD37, ANKRD55, ANKRD60, ANPEP, ANTXRL, AOAH, APBA2,
APBA3, APBB1IP, APLNR, APOBEC2, APOBEC3D, APOBR, APOC1, APOC1P1, APOC4-APOC2, APOE, APOL1, APOL3, APOL4, AQP1, AQP10, AQP2, AQP4, ARC, ARHGAP15, ARHGAP25, ARHGAP30, ARHGAP33, ARHGAP4, ARHGAP45, ARHGAP9,
ARHGDIB, ARHGDIG, ARHGEF1, ARHGEF6, ARID5A, ARL16, ARL2, ARL6IP4, ARL9, ARMC5, ARMC6, ARMCX7P, ARPP21, ARRB1, ARRDC2, ASAH1, ASB12, ASB2, ASB5, ASIC4, ASIC5, ASMTL, ASPRV1, ASPSCR1, ASS1P1,
ATF5, ATF6B, ATF7IP2, ATG16L2, ATP13A4, ATP2A3, ATP5F1D, ATP5MC1, ATP5MC1P3, ATP5MC2, ATP5MFP1, ATP6V1G3, ATP7B, ATP8B3, ATP8B4, ATXN7L2, AURKC, AZU1, B3GALNT1, B3GAT3, B3GNT7, B9D2, BABAM1, BAIAP2L2, BAIAP3,
BANF1, BANK1, BASP1P1, BATF, BCAR1P1, BCAT2, BCKDHA, BCL11A, BCORP1, BCRP3, BDH1, BEND5, BEX1, BGLAP, BHLHE22, BIK, BIN2, BIN3, BIRC7, BLOC1S3, BLVRA, BLVRB, BNIP3, BNIP3L, BNIP3P41,
BOLA1, BORCS8-MEF2B, BPIFA3, BPIFB5P, BSCL2, BSPRY, BST1, BST2, BTBD2, BTG1P1, BTK, BTNL10P, BTNL8, C1GALT1P2, C1orf50, C1QTNF3, C1QTNF4, C3AR1, C3orf86P, C5AR1, C5AR2, C6orf163, C8G, CA1, CA2,
CA8, CA9, CABP4, CABP5, CABS1, CACNA1C, CACNA1I, CACNA2D3, CACNA2D4, CALB2, CALCA, CALR4P, CAPN11, CAPN12, CAPN3, CAPN5, CAPNS1, CARD16, CARD8, CARMIL2, CARNS1, CASP3, CASP4, CASP6, CASTOR1,
CATSPER1, CATSPER3, CATSPERQ, CBFA2T3, CCDC152, CCDC159, CCDC181, CCDC182, CCDC187, CCDC188, CCDC28A, CCDC28B, CCDC42, CCDC57, CCDC61, CCDC88B, CCER2, CCL1, CCL2, CCL23, CCL3, CCL3L3, CCL4, CCL5, CCNA1,
CCND3, CCNDBP1, CCNG1P1, CCNI2, CCNT2P1, CCR2, CCR5, CCRL2, CCS, CCT4P2, CD1D, CD200R1, CD244, CD247, CD24P2, CD300A, CD300C, CD300LB, CD300LF, CD320, CD33, CD34, CD36, CD37, CD38,
CD3D, CD4, CD40, CD40LG, CD48, CD52, CD53, CD69, CD7, CD79A, CD79B, CD80, CD82, CD84, CD86, CD8B, CD93, CD96, CDC16, CDCP2, CDH1, CDK10, CDK3, CDK5P1, CDRT4,
CEACAM18, CEBPE, CECR7, CELA2A, CELA2B, CELF2, CELF6, CEMP1, CERKL, CES1, CES1P1, CETP, CFAP161, CFAP45, CFAP46, CFH, CFHR3, CFL1P8, CFP, CFTR, CGREF1, CH25H, CHD5, CHIA, CHIAP3,
CHID1, CHIT1, CHMP4A, CHMP4BP1, CHMP6, CHRM1, CHRNB3, CHRNE, CHST13, CHST2, CIART, CIB3, CIDEB, CILP, CINP, CIRBP, CISH, CKBP1, CKM, CLC, CLCA1, CLCN4, CLCNKA, CLCNKB, CLDN15,
CLDN22, CLDN9, CLEC11A, CLEC12A, CLEC1B, CLEC2B, CLEC3B, CLEC4A, CLEC4D, CLEC6A, CLEC9A, CLECL1, CLIC2, CLN6, CLNS1A, CLPP, CLVS2, CLYBL, CMA1, CMAHP, CMPK2, CMTM5, CNGA1, CNN2P3, CNPY3,
CNR2, CNRIP1, COA4, COA8, COL11A1, COL20A1, COL23A1, COL6A4P2, COL6A5, COL9A2, COLEC11, COLQ, COMMD6, COPE, COPS5P1, COQ8B, CORO1A, CORT, COX16, COX5AP2, COX5BP6, COX6B1, COX6B2, COX6CP7, COX7A2,
COXFA4L2, CPA3, CPAMD8, CPB1, CPHL1P, CPNE5, CPQ, CPXM1, CR1, CR2, CRB2, CRISP3, CRLF2, CRP, CRTC1, CRYBA4, CRYBB1, CRYBB2, CRYGD, CRYGS, CRYM, CSF1, CSF2RB, CSN2, CSNK2B,
CSRNP1, CSRP3, CST7, CST8, CTAGE10P, CTAGE6, CTAGE9, CTBP2P5, CTNNA3, CTNNBL1, CTSE, CTSF, CTSG, CTSH, CTSLP8, CTSS, CTSW, CTU1, CTXND1, CUTA, CWC15, CXCL2, CXCL3, CXCL8, CXCR1,
CXCR2P1, CXCR3, CXCR5, CXXC1P1, CXXC5, CYB561D2, CYCSP34, CYMP, CYP11A1, CYP11B1, CYP2D7, CYP2T1P, CYP2W1, CYP4F10P, CYP4F11, CYP4F12, CYP4F2, CYP4F29P, CYP4F60P, CYP7B1, CYTH4, CYTIP, CYTL1, CYYR1, DAB1,
DAD1, DALRD3, DBP, DCAF15, DCAF4, DCXR, DDAH2, DDIT4L, DDN, DDO, DDX3Y, DDX49, DEAF1, DECR1, DEDD2, DEF6, DEGS2, DENND1C, DENND2D, DENND3, DENND6B, DEPTOR, DES, DGAT2, DGAT2L6,
DGKG, DHDH, DHH, DHPS, DHRS3, DHRS9, DKK2, DLGAP2, DLK1, DMBX1, DMTN, DNAAF11, DNAH8, DNAI2, DNAJA4, DNAJB13, DNAJC4, DND1P1, DNM1P31, DNM1P32, DOC2GP, DOCK2, DOK2, DOK3, DPAGT1,
DPEP2, DPP10, DPP3, DPP7, DPY19L2, DPY19L2P1, DPYS, DRAP1, DRC7, DRD2, DRD3, DRD4, DRICH1, DTNBP1, DUS3L, DUSP2, DUSP23, DUTP6, DUX4L19, DUX4L26, DUX4L27, DUX4L32, DYNLT5, DYTN, EAF2,
EBPL, ECH1, ECHDC3, EDNRB, EEF1GP7, EFEMP2, EGFL7, EGFL8, EGR3, EI24P1, EIF1, EIF1AY, EIF1P4, EIF2S2P3, EIF3F, EIF3G, EIF3K, EIF3KP2, EIF4EBP1, EIF4EBP3, EIF4HP2, EIF5AP2, ELANE, ELAVL2, ELMO1,
ELOBP1, EMID1, EMILIN2, EMP3, ENG, ENO1P1, ENPP2, ENPP3, ENPP7P1, ENSAP3, ENTHD1, ENTREP2, ENY2, EPB42, EPHA5, EPOR, EPS15, EPS15L1, EPSTI1, EPX, EQTN, ERCC1, ERFE, ERG, ERLN,
ERMAP, ERP29P1, ERVFRD-1, ERVV-1, ESAM, ESPN, ESPNL, ESR2, ETV2, ETV6, EVPL, EXOC3L2, EXOSC4, EXOSC5, F13A1, F2RL3, F8A1, FAAHP1, FABP5, FABP5P6, FABP6, FABP7, FABP7P2, FADS2, FADS3,
FAH, FAM110A, FAM110B, FAM117A, FAM124B, FAM156B, FAM161B, FAM162A, FAM162B, FAM170A, FAM178B, FAM187B, FAM209A, FAM209B, FAM231B, FAM231D, FAM25BP, FAM25EP, FAM27B, FAM30B, FAM30C, FAM32A, FAM43B, FAM47DP, FAM50B,
FAM78A, FAM81B, FAM86B3P, FAM89A, FAM89B, FAM8A6P, FAM90A1, FANK1, FARSA, FAU, FAUP2, FBL, FBLL1, FBXL6, FBXO46, FCER1A, FCER1G, FCER2, FCF1P7, FCGR1A, FCGR1BP, FCGR2A, FCGR2B, FCGR2C, FCGRT,
FCHO1, FCRLB, FERMT3, FES, FEV, FFAR3, FGD3, FGF14, FGF16, FGF17, FGR, FHIT, FHL3, FIBP, FITM1, FKBP2, FKBP8, FLI1, FLT3LG, FMNL1, FN3K, FNTA, FOS, FOSB, FOSL1P1,
FOXH1, FOXI2, FOXN3P1, FPR1, FPR3, FREM1, FRMPD2, FRMPD2B, FRS3, FSCB, FST, FTCDNL1, FTH1, FTH1P19, FTH1P8, FTLP14, FUT1, FUT4, FUT7, FUZ, FXN, FXYD4, FXYD5, G0S2, GAB3,
GABRA1, GABRA6, GABRB2, GABRE, GAD1, GADD45G, GADD45GIP1, GALC, GALNT14, GALNTL6, GAPDHP39, GAPDHP42, GAPDHP52, GAPT, GAR1, GAS2L2, GATA1, GATA2, GBGT1, GBP4, GBP5, GCAT, GCDH, GCGR, GCNT1,
GCNT1P4, GCSAML, GDF10, GDF11, GDF2, GDF3, GEMIN7, GFI1, GFI1B, GFUS, GGACT, GGT5, GGTLC2, GH1, GHDC, GHRH, GHRL, GIMAP1, GIMAP2, GIMAP5, GIMAP6, GIPC3, GJA4, GJA5, GJC2,
GLI4, GLP1R, GLYAT, GLYATL1P1, GMFG, GMIP, GMNC, GMPR, GNA14, GNA15, GNG2, GNG5, GNG7, GNG8, GNLY, GNMT, GNRH1, GOLGA2P9, GOLGA6L1, GOLGA8CP, GOLGA8EP, GOLGA8F, GOLGA8J, GOLGA8N, GOLGA8VP,
GP1BA, GP1BB, GP5, GP6, GP9, GPA33, GPR101, GPR132, GPR146, GPR150, GPR174, GPR32P1, GPR34, GPR65, GPR88, GPRASP3P1, GPSM3, GPX7, GRAMD1A, GRAP, GRAP2, GRIK5, GSDMD, GSDME, GSTM1,
GSTM2, GTF2F1, GTF3C6, GTPBP6, GUCY1B1, GUCY1B2, GUCY2F, GUCY2GP, GUF1, GULOP, GUSBP4, GUSBP5, GUSBP6, GYPA, GYPB, GYPC, GYPE, GZMA, GZMM, H2AB1, H2AB2, H2AB3, H2AC9P, H2BW2, HACD1,
HACD4, HAS1, HAVCR2, HBA1, HBA2, HBB, HBBP1, HBD, HBG1, HBG2, HBM, HBQ1, HCG27, HCG4P3, HCLS1, HCN1, HCN3, HCRT, HCST, HDAC10, HDAC7, HDC, HDHD3, HEBP1, HEPACAM2,
HERC2P2, HERC2P3, HES5, HES6, HEXD, HEYL, HGD, HGF, HHEX, HLA-DOB, HLA-DPA2, HLA-DRB4, HLA-E, HLX, HMBOX1, HMBS, HMG20B, HMGB3P27, HMGB3P7, HMGB4, HMGN3, HMGN5, HNRNPA1P31, HNRNPCP1, HOOK2,
HOXA9, HOXB1, HOXB2, HPDL, HPGD, HPGDS, HPN, HPS1, HPSE2, HSD17B11, HSD17B7P1, HSD17B8, HSD3BP2, HSFY2, HSH2D, HSP90AB4P, HSPA6, HSPA7, HSPB2, HSPBP1, HTR2A, HTRA3, HYAL3, ICA1, ICAM2,
ICAM3, ICAM4, ICAM5, ICOS, IER2, IFI27, IFI27L2, IFI44, IFIT1B, IFITM2, IGFBP2, IGFBP7, IGFLR1, IGHD, IGLL1, IGLON5, IGLV4-60, IGSF10, IGSF22, IGSF9B, IKZF1, IKZF3, IL10RA, IL13, IL15RA,
IL16, IL1B, IL20, IL24, IL25, IL27RA, IL2RA, IL2RB, IL2RG, IL33R, IL3RA, IL4, IL5, IL5RA, IL6, IL7, IL9R, IMP3, IMPG2, INAFM1, ING2, INKA1, INO80B-WBP1, INPP5D, INSRR,
INTS9, IPCEF1, IQSEC3, IRAG2, IRAK3, IRF2BP2, IRF3, IRF5, IRF5P1, IRF7, IRF9, ISCA2, ISOC2, ISYNA1, ITGA2B, ITGA4, ITGAL, ITGAM, ITGB2, ITGB7, ITLN1, ITLN2, ITM2A, ITPA, ITPKB,
IZUMO1, IZUMO4, JADE1, JAK3, JARID2, JOSD2, JPH4, JUNB, JUND, KCNAB2, KCNE2, KCNE5, KCNH2, KCNK17, KCNK4, KCNK5, KCNK6, KCNK7, KCNMB3P1, KCNN4, KCNQ5, KCP, KCTD1, KDM4B, KDM4E,
KDM5D, KDR, KEAP1, KEL, KIAA1586, KIF19, KIF4CP, KIRREL3, KIT, KLF1, KLF16, KLHDC8B, KLHL35, KLHL6, KLRK1, KNCN, KPTN, KRI1, KRT1, KRT13, KRT18P41, KRT25, KRT71, KRT72, KRT73,
KRT79, KRT8P4, KRTAP10-10, KRTAP10-4, KRTAP5-10, KRTAP5-8, KRTAP5-9, KRTCAP2, KXD1, KYAT3, LAIR1, LAMTOR1, LAMTOR3P1, LAPTM5, LAT, LAT2, LAX1, LBH, LBP, LCN2, LCNL1, LCP1, LCP2, LDB1, LDHAL6EP,
LDLRAD2, LDLRAD3, LDLRAD4, LEF1, LEFTY1, LENG9, LGALS12, LGALS9, LGI4, LGR6, LIF, LILRP1, LILRP2, LIMD2, LIMS2, LIN7B, LINGO2, LINGO3, LIPE, LMO2, LOC102723475, LPAL2, LPAR5, LPXN, LRATD1,
LRFN4, LRG1, LRIT3, LRRC24, LRRC32, LRRC56, LRRC70, LRRC71, LRRC72, LRRC75A, LRRC77P, LRRN4, LRTM1, LSM2, LSM7, LSP1, LST1, LTBP4, LTC4S, LTF, LTK, LUZP6, LXN, LY6E, LY6G5B,
LY6G5C, LY6G6C, LY6G6D, LY6G6F, LY75, LY96, LYG1, LYL1, LYN, LYRM4, LYRM9, LYZL4, MACROD1, MAGEB4, MAGEB6B, MAL, MAN2A2, MAOB, MAP10, MAP1S, MAP2K2, MAP2K7, MAP4K1, MAPK15, MATK,
MAX, MBD3, MBL1P, MCMDC2, MCRIP1, MCRIP2, MCRIP2P1, MCTP2, MED15P7, MED16, MED19, MED25, MED30, MEF2B, MEF2C, MEI1, MEIG1, MEOX2, MESP1, MFNG, MFSD12, MFSD2B, MFSD6L, MGAM, MGAT3,
MGST2, MICALL2, MIIP, MKNK1, MKNK2, MKRN6P, MKRN9P, MLC1, MLLT10P1, MMEL1, MMP23B, MMP27, MMRN1, MOB2, MOB3A, MOG, MOV10L1, MPND, MPST, MRM1, MROH2B, MROH9, MRPL12, MRPL16, MRPL2,
MRPL20, MRPL21, MRPL23, MRPL2P1, MRPL34, MRPL4, MRPL42P2, MRPL52, MRPL54, MRPL57, MRPL58, MRPL9P1, MRPS12, MRPS17P9, MRPS18A, MRPS33P2, MS4A15, MS4A18, MS4A2, MS4A3, MS4A4A, MS4A6A, MS4A8, MSX2P1, MT1E,
MT1F, MT1G, MT1H, MT1JP, MT1L, MT1X, MT1XP1, MT2A, MT3, MTCO1P23, MTCO2P9, MTCYBP24, MTND1P16, MTND1P22, MTND1P23, MTND1P3, MTND2P21, MTND2P8, MTND4P17, MTND4P25, MTND4P6, MTND6P19, MTSS1, MTURN, MUC1,
MUC21, MUSTN1, MVB12A, MYB, MYC, MYCT1, MYDGF, MYL11, MYL12BP1, MYL4, MYLK4, MYO15B, MYO16, MYO18B, MYO1F, MYO1G, MYOC, MYOM2, MYPOP, MYZAP, N4BP2L1, NAA38, NAA80, NADSYN1, NAPRT,
NARF, NAT14, NAT8B, NAT9, NBPF25P, NCF1C, NCF4, NCKAP1L, NCR3, NDN, NDRG1, NDUFA11, NDUFA13, NDUFA3, NDUFA5P10, NDUFA5P12, NDUFA7, NDUFB1P2, NDUFB4P8, NDUFB7, NECAB1, NECAP2, NECTIN1, NEU4, NFATC1,
NFE2, NFIA, NFKBID, NFKBIL1, NHLRC1, NHLRC4, NINJ2, NIPAL2, NKAIN2, NKD2, NKG7, NKX6-2, NLE1, NLRC3, NLRP13, NLRP3, NLRP5, NME8, NMI, NMNAT3, NMU, NOP53, NOSIP, NPAP1P3, NPAS1,
NPB, NPC1L1, NPIPA5, NPIPA8, NPIPB15, NPIPB6, NPIPP1, NPL, NPM1P49, NPM2, NPW, NR1H2, NR4A1, NRGN, NRL, NRN1L, NRROS, NRXN2, NSUN5P2, NT5C, NT5M, NTF6A, NTRK1, NTS, NUCB1,
NUDT14, NUDT18, NUDT2, NUDT22, NUP210P1, NUS1P2, NUS1P3, NUTF2P6, NXF3, OAF, OCEL1, OCIAD2, OCM, OGFOD3, OLFM5P, OOSP1, OR10AE1P, OR10D4P, OR12D2, OR13C3, OR13Z3P, OR14I1, OR14K1, OR2A12, OR2A14,
OR2A4, OR2A7, OR2AD1P, OR2AT1P, OR2B11, OR2H1, OR2H2, OR2K2, OR2L13, OR2L2, OR2L9P, OR2P1P, OR2T32P, OR2T33, OR2T8, OR2U1P, OR2U2P, OR2V1, OR2W3, OR52K3P, OR52T1P, OR5BJ1P, OR5S1P, OR6B2, OR6B3,
OR6F1, OR7A5, OR7E10P, OR7E126P, OR7E41P, ORAI1, OSBPL6, OSM, OTOF, OTOG, OTOP2, OTUB1, P2RX1, P2RX5, P2RY1, P2RY10, P2RY11, P2RY14, P2RY8, PAAF1, PABPC1P7, PABPC5, PAFAH1B3, PAPLN, PARP10,
PARP15, PARVB, PARVG, PBX4, PCED1A, PCED1B, PCP2, PCSK4, PCSK5, PCYT1B, PDCD5, PDCL2, PDCL3P1, PDE6B, PDE6G, PDGFD, PDIA2, PDZK1IP1, PEAR1, PEBP1P3, PECAM1, PES1P1, PET100, PF4, PFDN5,
PFKFB4, PGAM1P1, PGAP3, PGLS, PGLYRP3, PGLYRP4, PHB1P16, PHB1P19, PHF1, PHF11, PHLDB3, PHYHIP, PI15, PIEZO1P2, PIGBOS1, PIGQ, PIH1D1, PIK3AP1, PIK3R5, PIK3R6, PIM1, PIM2, PIN1, PIP5K1B, PIRT,
PKIG, PKLR, PKN1, PLA2G4B, PLA2G4C, PLA2G6, PLAAT1, PLAAT4, PLAAT5, PLAC8, PLAC8L1, PLCB2, PLCXD1, PLEK, PLEKHG1, PLEKHO2, PLGLB1, PLIN2, PLIN5, PLPP4, PLPP7, PLVAP, PLXNB3, PMF1, PMF1-BGLAP,
PML, PMP22, PMS2P11, PNCK, PNKP, PNMT, PNOC, PNRC1, POF1B, POLD4, POLR1C, POLR1D, POLR1H, POLR2G, POLR2I, POLR2L, POLR3GL, POLRMTP1, POM121L2, POM121L6P, POPDC2, POU2F2, POU4F2, POU5F1P6, PPA2,
PPAN, PPBP, PPCDC, PPFIA4, PPIAL4C, PPIE, PPP1CA, PPP1R11, PPP1R14A, PPP1R14B, PPP1R15A, PPP1R16B, PPP1R1A, PPP1R1B, PPP1R26P4, PPP1R36, PPP1R3G, PPP2R2DP1, PPP6R2P1, PRAMEF2, PRAMEF20, PRAMEF8, PRDM8, PRELID1P4, PRELID2,
PRELID3BP11, PRF1, PRG2, PRG3, PRKACG, PRKCB, PRKCQ, PRKY, PRMT1, PRMT5P1, PROK1, PROK2, PRPF38AP1, PRR22, PRR29, PRR32, PRR34, PRR5, PRR9, PRSS21, PRSS30P, PRSS3P4, PRSS57, PSAT1P2, PSENEN,
PSKH2, PSMB10, PSMB8, PSMC1P5, PSMD8, PSME1, PSMG4, PSPHP1, PSPN, PSTPIP2, PTGDR2, PTGDS, PTGER1, PTGER3, PTGIR, PTGS1, PTGS2, PTH2R, PTK2B, PTOV1, PTP4A3, PTPN22, PTPN6, PTPN7, PTPRB,
PTPRC, PTPRCAP, PTPRR, PTPRVP, PTRHD1, PUDPP2, PYCARD, PYROXD2, PYURF, PYY2, PZP2P, QPCTL, QTGAL, QTRT1, R3HCC1, R3HDM4, RAB11B, RAB33A, RAB37, RAB38, RAB44, RAB4B, RAB5CP1, RAB6B, RAC2,
RAMP3, RANP8, RAPSN, RASA3, RASA4, RASA4B, RASA4CP, RASA4DP, RASAL3, RASGRP2, RASSF1, RASSF5, RASSF7, RBAK-RBAKDN, RBMS1P1, RBMXP4, RBPMS2, RBPMS2P1, RCBTB2, RCN1P2, RCSD1, RD3L, REC8, REEP4, REG3G,
REG4, RELB, RELT, REM1, RENBP, REP15, REXO1L6P, REXO2, RFESD, RFKP1, RFNG, RFTN2, RFXANK, RGCC, RGS1, RGS10, RGS11, RGS13, RGS14, RGS16, RGS17, RGS18, RGS6, RGS8, RGS9BP,
RHAG, RHCE, RHCG, RHD, RHOG, RHOH, RILP, RIN3, RINL, RIPK3, RNASE1, RNASE2, RNASE3, RNASE6, RNASE9, RNASEH2B, RNASEK, RNASET2, RNF130, RNF182, RNF220, RNF5, RNF6P1, ROBO2, ROCK1P1,
ROPN1L, RORA, RPL10P14, RPL12P21, RPL12P7, RPL13A, RPL13AP7, RPL18, RPL18A, RPL18AP3, RPL18P10, RPL21P109, RPL21P120, RPL21P47, RPL22P19, RPL23AP1, RPL23AP32, RPL23AP80, RPL26P3, RPL28, RPL30, RPL31P47, RPL31P52, RPL32P29, RPL34,
RPL36, RPL38, RPL39P18, RPL39P34, RPL3P4, RPL7P18, RPL7P56, RPL9P2, RPL9P28, RPL9P29, RPLP1P11, RPLP2, RPP21, RPP40, RPS11, RPS12P27, RPS14P4, RPS15, RPS15AP18, RPS15AP3, RPS15AP6, RPS16, RPS17P1, RPS18, RPS19,
RPS23P3, RPS23P6, RPS25, RPS26P45, RPS27, RPS27P15, RPS27P29, RPS28, RPS28P7, RPS29, RPS2P52, RPS3, RPS3AP34, RPS3AP6, RPS4Y1, RPS5, RPS6KA1, RPS6P8, RPS7P13, RPS9, RPSAP18, RPSAP23, RPSAP50, RPSAP60, RPSAP62,
RPSAP8, RPSAP9, RPUSD4, RRAS, RRM2P2, RRN3P1, RRN3P2, RSRP1, RTL1, RTN1, RTN2, RUFY4, RUVBL2, RXFP1, RYR3, S100A4, S100A5, S100Z, S1PR1, S1PR4, SACK1F, SAMD9L, SAMSN1, SAP25, SAP30,
SAPCD1, SARS2, SASH3, SATL1, SAXO4, SAYSD1, SCARF1, SCGB2B2, SCN4A, SCPEP1, SCX, SDAD1P4, SDHAF1, SDHAF2, SDHAF4, SDHDP6, SDR39U1, SEC14L2, SEL1L2, SELL, SELP, SELPLG, SEMA7A, SERBP1P3, SERPINB1,
SF3A2, SF3B5, SGF29, SGO1P1, SH2D1B, SH2D2A, SH2D3C, SH3BGRL3, SH3GL1P3, SHARPIN, SHCBP1L, SHKBP1, SHROOM2P1, SIGIRR, SIGLEC10, SIGLEC12, SIGLEC14, SIGLEC16, SIGLEC17P, SIGLEC22P, SIGLEC26P, SIGLEC29P, SIGLEC5, SIGLEC6, SIGLEC7,
SIGLEC8, SIGLEC9, SIRPD, SIRT2, SIRT4, SLA, SLAMF1, SLAMF6, SLAMF8, SLAMF9, SLC10A4, SLC11A1, SLC12A6, SLC14A1, SLC15A3, SLC16A9, SLC17A9, SLC18A2, SLC22A12, SLC22A16, SLC22A17, SLC22A6, SLC25A19, SLC25A21, SLC25A24P1,
SLC25A28, SLC25A29, SLC25A31, SLC25A37, SLC25A5P9, SLC26A7, SLC27A6, SLC29A2, SLC2A1, SLC2A4, SLC34A1, SLC35F4, SLC37A1, SLC38A5, SLC38A8, SLC39A3, SLC39A4, SLC39A8, SLC40A1, SLC43A1, SLC43A3, SLC45A3, SLC48A1, SLC4A1, SLC50A1,
SLC5A10, SLC5A7, SLC66A1LP, SLC6A13, SLC6A19, SLC6A7, SLC6A8, SLC7A13, SLC8A2, SLC8A3, SLC9A9, SLFN11, SLFN13, SLFN14, SLITRK6, SLX1A, SLX9, SMARCE1P5, SMARCE1P6, SMCO2, SMDT1, SMIM1, SMIM10, SMIM19, SMIM2,
SMIM24, SMIM26, SMIM5, SMPD2, SMTNL1, SNAI3, SNAPC2, SNRPA, SNRPD2, SNRPE, SNRPN, SNTG1, SNUPN, SNX15, SNX20, SNX3, SNX32, SNX5, SOCS2, SOCS5P2, SOHLH1, SOHLH2, SOSTDC1, SOX14, SPACA1,
SPACA7, SPAG17, SPAG4, SPAG6, SPANXN1, SPANXN3, SPATA31C1, SPATA31C2, SPATA31D3, SPATA31E1, SPATC1L, SPDYE17, SPI1, SPINT2, SPN, SPO11, SPOCK3, SPPL2B, SPTA1, SPTB, SPTBN2, SPTBN4, SRD5A3P1, SRGN, SRSF10P1,
SRSF5, SSBP4, SSC5D, SSR4, ST13P14, ST3GAL3, ST3GAL4, ST6GALNAC1, ST8SIA6, STAB1, STAC, STAC3, STAP1, STARD8, STAT4, STAT5A, STATH, STING1, STOM, STON2, STXBP2, STXBP5, SUCNR1, SULT1A3, SULT1D1P,
SUPT20HL1, SUSD3, SV2B, SVBP, SVOPL, SYCN, SYCP1, SYF2, SYK, SYNGR1, SYNGR2, SYTL1, SYTL3, TAGAP, TAL1, TALDO1, TAPBPL, TAS1R2, TBC1D10C, TBC1D17, TBC1D21, TBC1D3L, TBC1D7, TBCC, TBPL1,
TBX19, TBXA2R, TBXAS1, TCF15, TCN1, TDO2, TDRD10, TEC, TECR, TECRP1, TECTA, TEK, TEN1, TENT5A, TENT5C, TEPSIN, TERF1P1, TERF1P4, TESC, TESMIN, TESPA1, TEX22, TFAP2E, TFEC, TFPT,
TFR2, TG, TGFB1, TGFBR3L, TGM5, TGM6, THA1P, THAP12P6, THAP3, THAP8, THEMIS2, THYN1, TICAM1, TIE1, TIMM10, TIMM13, TIMM9, TIMM9P2, TIMP3, TIPE1, TIPE2, TLDC2, TLR12P, TLR5, TM6SF1,
TMC6, TMC8, TMCC2, TMED1, TMEM102, TMEM108, TMEM121, TMEM126A, TMEM132C, TMEM132D, TMEM134, TMEM14B, TMEM14C, TMEM161A, TMEM179B, TMEM183AP1, TMEM191B, TMEM200B, TMEM202, TMEM207, TMEM216, TMEM233, TMEM238, TMEM242, TMEM256P1,
TMEM258, TMEM39B, TMEM53, TMEM71, TMEM72, TMEM86B, TMEM88, TMEM91, TMIGD3, TMOD1, TMOD4, TMPRSS5, TMSB4Y, TNFRSF14, TNFRSF18, TNFRSF25, TNFRSF4, TNFRSF6B, TNFRSF8, TNFSF12, TNFSF9, TNK2, TNNI3K, TNNT3, TNXB,
TOMM6, TOP1MT, TOX, TP53, TP53TG3D, TPCN2, TPGS1, TPRX1, TPSAB1, TPSB2, TPSD1, TPSG1, TPST2, TPTE2, TPTE2P3, TRAC, TRADD, TRAF3IP3, TRAPPC5, TRAPPC6A, TRAV36DV7, TRAV39, TRBV14, TRDC, TRDN,
TRDV3, TREHP1, TREML1, TREML2, TREX1, TRGC1, TRGC2, TRIM10, TRIM15, TRIM29, TRIM43B, TRIM46, TRIM49B, TRIM49D2, TRIM60, TRIM63, TRIM64B, TRIM67, TRIM74, TRMT112, TRPC2, TRPM2, TRPT1, TRPV2, TRPV5,
TSEN54, TSGA10IP, TSNARE1, TSPAN16, TSPAN18, TSPAN32, TSPO, TSPO2, TSPYL5, TSSK6, TSTD1, TTC29, TTLL10, TTLL8, TTYH2, TUBAL3, TUBB8, TUBB8P11, TUBB8P4, TXK, TXLNGY, TXN2, TYROBP, UBA52, UBA7,
UBAC1, UBAC2, UBALD2, UBASH3A, UBASH3B, UBE2L6, UBL5, UBL5P4, UBQLNL, UBXN1, UBXN10, UBXN6, UCN, UCP2, UFC1, ULK4P3, UMOD, UMODL1, UNC13D, UNC5CL, UNGP3, UPK3BL1, UPP2, UQCC2, UQCC3,
UQCR11, UQCRB, UQCRFS1P3, UQCRHP3, UROD, UROS, USE1, USH1C, USP17L15, USP17L22, UTF1, UTS2, UTY, UXT, VASP, VAV1, VDAC2P2, VEGFB, VEPH1, VILL, VN1R1, VN1R107P, VN1R17P, VN1R46P, VN2R3P,
VPS26AP1, VPS28, VPS37B, VPS51, VRK3, VSIG10L, VSIR, VSTM1, VWA5A, VWCE, WAS, WASH3P, WASH6P, WASH7P, WBP2, WDR18, WDR83OS, WDR86, WFDC10A, WNT11, WNT6, WNT7A, WT1, XIRP2, XK,
XKR6, XRRA1, YAP1P1, YBEY, YBX2, YES1P1, YIF1B, YIPF2, YJU2, YJU2B, YPEL3, YPEL4, YPEL5P1, ZACN, ZAR1, ZBTB22, ZBTB45, ZBTB48, ZDHHC14, ZDHHC19, ZDHHC2, ZDHHC24, ZFP28, ZFP3, ZFP36,
ZFP36L2, ZFP57, ZFPL1, ZFPM1, ZFY, ZG16B, ZGLP1, ZIK1, ZMYND12, ZNF101P1, ZNF132, ZNF155, ZNF175, ZNF177, ZNF209P, ZNF223, ZNF285, ZNF296, ZNF311, ZNF34, ZNF385C, ZNF385D, ZNF395, ZNF404, ZNF414,
ZNF418, ZNF439, ZNF467, ZNF491, ZNF521, ZNF524, ZNF574, ZNF575, ZNF577, ZNF579, ZNF580, ZNF581, ZNF582, ZNF593, ZNF603P, ZNF628, ZNF653, ZNF662, ZNF667, ZNF671, ZNF69, ZNF692, ZNF701, ZNF705B, ZNF706,
ZNF70P1, ZNF763, ZNF775, ZNF784, ZNF787, ZNF792, ZNF804A, ZNF804B, ZNF814, ZNF835, ZNF837, ZNF839P1, ZNF865, ZNF90P2, ZNF965P, ZNHIT2, ZNRD2, ZNRF1, ZPLD1, ZSCAN16
